# regulation of protein kinase B signaling (GO:0051896)

Organism: Drosophila melanogaster
Source: FlyEnrichr library GO Biological Process 2018
Set type: genes annotated to a Gene Ontology biological process

Genes (13):
- mts (microtubule star)
- mTor (mechanistic Target of rapamycin)
- DJ-1alpha (DJ-1alpha)
- trbl (tribbles)
- gig (gigas)
- Lst8 (Lst8)
- rictor (rapamycin-insensitive companion of Tor)
- CycG (Cyclin G)
- wdb (widerborst)
- Pten (Phosphatase and tensin homolog)
- Pdk1 (Phosphoinositide-dependent kinase 1)
- Sin1 (SAPK-interacting protein 1)
- Pi3K92E (Phosphatidylinositol 3-kinase 92E)
